ZBTB4 (zinc finger and BTB domain containing 4)
Homo sapiens, ChEA3 tissue library, upper GI

Content: genes co-expressed with the factor in samples of this tissue

Co-expressed genes (300):
PYGB, PIP5K1C, KIF1C, MAOA, NACC2, HSPG2, EHBP1L1, FLNA, TLN1, SKI, NDST1, COL8A2, PKD1, JPH2, RNF31, AC255361.1, PPP1CB, TACC1, EEF2, SBF1, AMBRA1, LAMB2, CNOT12, TNS1, SORT1,
AHNAK, MYH11, COL4A6, MYZAP, CACNA1H, GSN, PTPRS, CDC42BPB, DAAM2, TMEM252, LLGL1, AOC3, SFRP5, PRRC2A, NFE2L1, MAP4, LRP1, FLNC, HMGN4, GPX3, PLEKHF1, SYNPO2, SORBS1, TTLL11, AHNAK2,
CNN1, CCDC69, SOD3, CSRP1, MFSD6, NCS1, HSPB8, ARHGEF11, LAMC1, HUWE1, PLIN4, CAVIN1, DVL1, PTGS1, MEIS3P2, ANXA11, AMOTL1, MAOB, MYO1C, HLF, ZC3H7B, ACTN4, GUCD1, CRIM1, PRUNE2,
ITPKB, HTT, ALDH1B1, RAPGEF1, FYCO1, BLTP2, PLXNB1, KCNMA1, ITGA7, PPP1R12B, STK40, RP11-958N24.1, DAB2IP, TRIM28, WWC3, AC013264.1, TMEM129, KITLG, ARAP1, SPEG, TRAF7, MFN2, CLU, KCTD10, FKBP8,
NIBAN1, IQGAP1, CORO1C, SVIL, A4GALT, TJP2, DUSP3, UBR4, RP11-47G11.2, TAGLN, PGM5, ATP10A, SAMHD1, LTBP1, CBX6, LAMA5, MLLT6, FOSL2, PRPF8, ABCC1, COL4A2, EOGT, LPP, DYSF, KBTBD4,
DYNC1H1, CTD-2010I16.1, ZBTB47, PCYT1A, DLST, SLC38A1, KLHL38, HCRTR1, EIF4EBP2, PALLD, GABRA5, ACTN1, CENPB, KHNYN, RP11-730A19.9, NTN1, CBX7, MEGF8, ATP2B4, GAS6, TLE5, PLXNA1, LRP10, MBNL1, ADAM15,
AQP1, TEF, LONRF1, GLUL, ILRUN, SH3D19, WNK1, PLCG1, HMCN1, COL12A1, CCDC71, NKD1, ZNF106, RNF40, APP, SH3BP5L, HSPB7, CSDE1, IGLV5-52, PPP1R12C, MINK1, MICALL1, MAF1, SCAP, SEC16A,
ATP5PBP5, CHRDL1, RAPGEF5, NHSL3, NPTN, HSFX1, FBXW5, ARFGEF2, ESYT2, RP11-545A16.3, SRCAP, TEAD1, SPTAN1, TRAPPC10, DSTN, ARRDC4, SRF, TPM2, NET1, TMEM47, LZTR1, STAT6, VPS13D, AP2B1, EVC,
GTF2IP4, EIF4G2, ZDHHC5, UPF1, TTC7A, PI4KA, PTPN11, CTDSP2, SEC24C, TENT5B, TDRD7, CPXM2, TEKTIP1, EFCAB14, ECPAS, EPAS1, TNXB, TNRC18, LMTK2, ZXDA, ANTXR2, RP11-504G3.4, RP11-514P8.6, MAPK13, VWF,
CEP170B, ANKRD52, TGFBR2, ACACA, DNAJC5, TOM1L2, MTCL2, DMPK, ESRP2, ITGA5, NT5DC3, ADCY5, ATN1, ZHX3, SUN2, RAI1, MTOR, ATL3, FKBP5, NRP2, ITGB3, ATG9A, PFKL, HDAC5, CNTNAP3P2,
RP11-114M1.3, ARHGAP23, RP11-41L14.1, PRELP, HERC2, PBXIP1, DAG1, GCN1, SERINC3, IGF2R, SLCO2A1, SEMA3G, TMTC1, TRAK2, ACADVL, PACSIN2, SREBF2, PRRC2B, RP11-266L9.6, RP11-1212A22.1, SIPA1, ESRRA, LRP5, HDLBP, IPO7,
MSRB3, MMRN1, PACS1, ADGRA2, SNX33, RUSF1, GXYLT1P3, SHISAL1, ATP2A2, C3, SUSD6, WWTR1, INTS1, RASL12, IGSF9B, GANAB, HIVEP2, GPT2, PTPRF, PDS5A, N4BP3, MOB3C, CUL9, HCFC1, SMTN
